ACSF2 (Homo sapiens): relations recorded in MSigDB transcription factor motif sets

ACSF2 has its expression controlled by FOXF2; HNF4A; SP1.